nitrofurantoin
Homo sapiens, DSigDB

Evidence: text mining of abstracts

Genes named with it (7):
- SERPINF2 (serpin family F member 2): PMID 21500722, 23377809, 21287226, 24498790, 24459903
- XDH (xanthine dehydrogenase): PMID 19563883, 20965226, 21945352, 21787689, 22974481
- AMBP (alpha-1-microglobulin/bikunin precursor): PMID 22836745, 24065333, 21674895, 23723727, 22529539, 24427497
- KSR1 (kinase suppressor of ras 1): PMID 21902913, 24455280, 24629778, 20387723, 20594440, 20970784
- ABCG2 (ATP binding cassette subfamily G member 2 (JR blood group)): PMID 22869929, 19924425, 21106720, 22508302, 22508302, 22004608
- EMP1 (epithelial membrane protein 1): PMID 22508296, 22713197, 22036250, 25076433, 21709628, 21802879
- SUMF2 (sulfatase modifying factor 2): PMID 22169188, 23628615, 20075111, 23057086, 21393133, 23861310
